Phenotype: abnormal glucagon secretion
Species: Mus musculus
Database: Mouse Genome Informatics, Mammalian Phenotype annotations of single-gene genotypes
Description: anomaly in the production or release of this hormone secreted by the alpha cells of the islets of Langerhans; it normally plays a role in regulation of blood glucose concentration, ketone metabolism, and other biochemical and physiological processes
Identifier: MP:0003565
Parent terms: is a abnormal glucose homeostasis; is a abnormal pancreatic alpha cell physiology; is a abnormal endocrine pancreas secretion
Child terms with annotated genes: increased glucagon secretion (8); decreased glucagon secretion (9)

Genes whose perturbation gives this phenotype (2):
- Cacna1e (calcium channel, voltage-dependent, R type, alpha 1E subunit): Cacna1e<tm1.1Tsch>/Cacna1e<tm1.1Tsch> PMID:15630454
- Ffar1 (free fatty acid receptor 1): Ffar1<tm1Lex>/Ffar1<tm1Lex> PMID:23403053

Further genes annotated to more specific terms (16):
Thra, Aldh1b1, Kcnj11, Dbh, Gcgr, Nkx2-2, Il6, Chrm3, Mir375, Cadps2, Snap25, Pcsk2, Gper1, Wfs1, Pdx1, Lepr
